microRNA set: Nek7
Species: Mus musculus
Database: miEAA, miRTarBase mature

microRNAs (3):
mmu-miR-5125, mmu-miR-3110-5p, mmu-miR-3470a
